regulation of developmental process (GO:0050793)
Drosophila melanogaster, FlyEnrichr library GO Biological Process GeneRIF

Set type: genes linked to the term through PubMed papers that mention both

Genes (16):
- EcR (Ecdysone receptor)
- Dll (Distal-less)
- hb (hunchback)
- Nbr (Nibbler)
- Scr (Sex combs reduced)
- pk (prickle)
- Apc2 (Adenomatous polyposis coli 2)
- fz (frizzled)
- shep (alan shepard)
- en (engrailed)
- kni (knirps)
- Brd (Bearded)
- neur (neuralized)
- AGO1 (Argonaute-1)
- brat (brain tumor)
- chinmo (Chronologically inappropriate morphogenesis)
